Organism: Rattus norvegicus
Source: Gene Ontology annotations
Aspect: biological process
Evidence codes: IBA biological aspect of ancestor; IEA electronic annotation; IMP mutant phenotype; ISO sequence orthology; ISS sequence or structural similarity

Genes annotated directly (6):
- Slc12a2 (solute carrier family 12 member 2): involved in, IEA; ISO
- Cxcl16 (C-X-C motif chemokine ligand 16): involved in, IBA; ISO
- Gpr183 (G protein-coupled receptor 183): involved in, ISS; ISO
- Ccl3 (C-C motif chemokine ligand 3): involved in, ISS; ISO
- Cxcr3 (C-X-C motif chemokine receptor 3): involved in, IMP PMID:21038468
- Cxcl10 (C-X-C motif chemokine ligand 10): involved in, IEA; ISO

Genes annotated directly: involved in, ISO (4):
Cxcl11, Cxcl12, Np4, Plec

Further genes annotated to more specific terms (1):
Ccr2

GO term: T cell chemotaxis
The directed movement of a T cell in response to an external stimulus. A T cell is a type of lymphocyte whose defining characteristic is the expression of a T cell receptor complex.
Identifier: GO:0010818
Synonyms: T-cell chemotaxis
Parent terms: is a lymphocyte chemotaxis; is a T cell migration
Child terms with annotated genes: T-helper 17 cell chemotaxis (1)
